# PD225631

Organism: Homo sapiens
Source: Probes & Drugs

Targets (4):
- GAA (alpha glucosidase): biochemical pActivity 4.4
- KMT2A (lysine methyltransferase 2A): biochemical pActivity 4.85
- MEN1 (menin 1): biochemical pActivity 4.85
- RAB9A (RAB9A, member RAS oncogene family): biochemical pActivity 6.15
